# resistance to cycloheximide (part 1 of 3)

Organism: Schizosaccharomyces pombe
Source: PomBase single-locus phenotype annotations

An increased chemical resistance phenotype observed in the vegetative growth phase of the life cycle in which cells grow in the presence of a higher concentration of cycloheximide than normal.

Genes whose perturbation gives this phenotype (1159):
- mix23: mix23delta (deletion, cell growth assay) PMID:37787768
- cys12: cys12delta (deletion, cell growth assay) PMID:37787768
- man1 (LEM domain-containing protein Man1): man1delta (deletion, cell growth assay) PMID:37787768
- SPOM_SPAC30D11.02C: SPAC30D11.02cdelta (deletion, cell growth assay) PMID:37787768
- adn3: adn3delta (deletion, cell growth assay) PMID:37787768
- SPOM_SPCC285.05: SPCC285.05delta (deletion, cell growth assay) PMID:37787768
- SPOM_SPAC27E2.14 (uncharacterized protein): SPAC27E2.14delta (deletion, cell growth assay) PMID:37787768
- vcx1: vcx1delta (deletion, cell growth assay) PMID:37787768
- SPOM_SPAC19B12.07C: SPAC19B12.07cdelta (deletion, cell growth assay) PMID:37787768
- rga1: rga1delta (deletion, cell growth assay) PMID:37787768
- ppm2: ppm2delta (deletion, cell growth assay) PMID:37787768
- SPOM_SPAC32A11.02C: SPAC32A11.02cdelta (deletion, cell growth assay) PMID:37787768
- SPOM_SPBC32F12.07C: SPBC32F12.07cdelta (deletion, cell growth assay) PMID:37787768
- ntu2: ntu2delta (deletion, cell growth assay) PMID:37787768
- SPOM_SPAC4G8.04: SPAC4G8.04delta (deletion, cell growth assay) PMID:37787768
- sol1 (SWI/SNF complex subunit Sol1): sol1delta (deletion, cell growth assay) PMID:37787768
- SPOM_SPCC16C4.04: pex26delta (deletion, cell growth assay) PMID:37787768
- SPOM_SPAC24H6.13: SPAC24H6.13delta (deletion, cell growth assay) PMID:37787768
- wtf19 (wtf meiotic drive antidote Wtf19;wtf meiotic drive poison Wtf19): wtf19delta (deletion, cell growth assay) PMID:37787768
- spn2: spn2delta (deletion, cell growth assay) PMID:37787768
- dlp1: dlp1delta (deletion, cell growth assay) PMID:37787768
- rps1801: rps1801delta (deletion, cell growth assay) PMID:37787768
- gyp2: gyp2delta (deletion, cell growth assay) PMID:37787768
- SPOM_SPAC630.04C: SPAC630.04cdelta (deletion, cell growth assay) PMID:37787768
- spe1 (ornithine decarboxylase Spe1): spe1delta (deletion, cell growth assay) PMID:37787768
- SPOM_SPAC186.02C: SPAC186.02cdelta (deletion, cell growth assay) PMID:37787768
- sin1 (MAP kinase-interacting protein Sin1): sin1delta (deletion, cell growth assay) PMID:37787768
- rec12: rec12delta (deletion, cell growth assay) PMID:37787768
- rpl2102: rpl2102delta (deletion, cell growth assay) PMID:37787768
- SPOM_SPAC17G6.03: efn3delta (deletion, cell growth assay) PMID:37787768
- SPOM_SPCC613.03: ssp120delta (deletion, cell growth assay) PMID:37787768
- rps2202: rps2202delta (deletion, cell growth assay) PMID:37787768
- tcg1: tcg1delta (deletion, cell growth assay) PMID:37787768
- SPOM_SPAC343.20: SPAC343.20delta (deletion, cell growth assay) PMID:37787768
- meu10: meu10delta (deletion, cell growth assay) PMID:37787768
- red1: red1delta (deletion, cell growth assay) PMID:37787768
- bqt4: bqt4delta (deletion, cell growth assay) PMID:37787768
- fah2: fah2delta (deletion, cell growth assay) PMID:37787768
- SPOM_SPAC6G10.10C: SPAC6G10.10cdelta (deletion, cell growth assay) PMID:37787768
- ppk16: ppk16delta (deletion, cell growth assay) PMID:37787768
- rpl35A02: rpl35A02delta (deletion, cell growth assay) PMID:37787768
- SPOM_SPCC757.04: SPCC757.04delta (deletion, cell growth assay) PMID:37787768
- rec11: rec11delta (deletion, cell growth assay) PMID:37787768
- spc2: spc2delta (deletion, cell growth assay) PMID:37787768
- bub3: bub3delta (deletion, cell growth assay) PMID:37787768
- sst6: sst6delta (deletion, cell growth assay) PMID:37787768
- mrx21: mrx21delta (deletion, cell growth assay) PMID:37787768
- hfl1: hfl1delta (deletion, cell growth assay) PMID:37787768
- SPOM_SPBC1709.16C: SPBC1709.16cdelta (deletion, cell growth assay) PMID:37787768
- pxr1: pxr1delta (deletion, cell growth assay) PMID:37787768
- pib2: pib2delta (deletion, cell growth assay) PMID:37787768
- rad13: rad13delta (deletion, cell growth assay) PMID:37787768
- SPOM_SPAC57A10.07: SPAC57A10.07delta (deletion, cell growth assay) PMID:37787768
- SPOM_SPCC1259.16: SPCC1259.16delta (deletion, cell growth assay) PMID:37787768
- pfd3: pfd3delta (deletion, cell growth assay) PMID:37787768
- mtg1: mtg1delta (deletion, cell growth assay) PMID:37787768
- egd2: egd2delta (deletion, cell growth assay) PMID:37787768
- ptc2: ptc2delta (deletion, cell growth assay) PMID:37787768
- htr11: htr11delta (deletion, cell growth assay) PMID:37787768
- mkt1: mkt1delta (deletion, cell growth assay) PMID:37787768
- bor1: bor1delta (deletion, cell growth assay) PMID:37787768
- qcr9: qcr9delta (deletion, cell growth assay) PMID:37787768
- pap1: pap1+ (wild_type, Overexpression, cell growth assay) PMID:11071922
- xrc4: xrc4delta (deletion, cell growth assay) PMID:37787768
- dom34: dom34delta (deletion, cell growth assay) PMID:37787768
- vps38: vps38delta (deletion, cell growth assay) PMID:37787768
- coa1: coa1delta (deletion, cell growth assay) PMID:37787768
- mit1: mit1delta (deletion, cell growth assay) PMID:37787768
- SPOM_SPAP8A3.07C: aro3delta (deletion, cell growth assay) PMID:37787768
- cbp8: cbp8delta (deletion, cell growth assay) PMID:37787768
- rpa12: rpa12delta (deletion, cell growth assay) PMID:37787768
- adi1: adi1delta (deletion, cell growth assay) PMID:37787768
- ddb1: ddb1delta (deletion, cell growth assay) PMID:37787768
- arg11: arg11delta (deletion, cell growth assay) PMID:37787768
- cmc2 (cytochrome c oxidase biogenesis protein cmc2): cmc1delta (deletion, cell growth assay) PMID:37787768
- adg2: adg2delta (deletion, cell growth assay) PMID:37787768
- rud3: rud3delta (deletion, cell growth assay) PMID:37787768
- llp1: llp1delta (deletion, cell growth assay) PMID:37787768
- sir2: sir2delta (deletion, cell growth assay) PMID:37787768
- mug151: mug151delta (deletion, cell growth assay) PMID:37787768
- pex7: pex7delta (deletion, cell growth assay) PMID:37787768
- pob3 (histone H2A-H2B chaperone, FACT complex subunit Pob3): pob3delta (deletion, cell growth assay) PMID:37787768
- gst1: gst1delta (deletion, cell growth assay) PMID:37787768
- crp79 (poly(A)-binding protein Crp79): crp79delta (deletion, cell growth assay) PMID:37787768
- SPOM_SPAC1B3.02C (Elf1 family transcription elongation factor): SPAC1B3.02cdelta (deletion, cell growth assay) PMID:37787768
- SPOM_SPCC306.07C: SPCC306.07cdelta (deletion, cell growth assay) PMID:37787768
- smp4: smp4delta (deletion, cell growth assay) PMID:37787768
- cbp3: cbp3delta (deletion, cell growth assay) PMID:37787768
- rpl39: rpl39delta (deletion, cell growth assay) PMID:37787768
- uro1: uro1delta (deletion, cell growth assay) PMID:37787768
- dss1: dss1delta (deletion, cell growth assay) PMID:37787768
- npr2: npr2delta (deletion, cell growth assay) PMID:37787768
- SPOM_SPCC4B3.13: SPCC4B3.13delta (deletion, cell growth assay) PMID:37787768
- gcv1: gcv1delta (deletion, cell growth assay) PMID:37787768
- rps902: rps902delta (deletion, cell growth assay) PMID:37787768
- prt1 (transcription factor): prt1delta (deletion, cell growth assay) PMID:37787768
- mmc1: mmc1delta (deletion, cell growth assay) PMID:37787768
- SPOM_SPAC4F10.17 (uncharacterized protein): SPAC4F10.17delta (deletion, cell growth assay) PMID:37787768
- mug150 (protein mug150): mug150delta (deletion, cell growth assay) PMID:37787768
- stb3 (DNA-binding transcription factor Stb3): stb3delta (deletion, cell growth assay) PMID:37787768
- ups2: ups2delta (deletion, cell growth assay) PMID:37787768
- rhp42: rhp42delta (deletion, cell growth assay) PMID:37787768
- nro1: nro1delta (deletion, cell growth assay) PMID:37787768
- mlo2: mlo2delta (deletion, cell growth assay) PMID:37787768
- SPOM_SPAC869.01: SPAC869.01delta (deletion, cell growth assay) PMID:37787768
- set2: set2delta (deletion, cell growth assay) PMID:37787768
- cyc1: cyc1delta (deletion, cell growth assay) PMID:37787768
- sur2: sur2delta (deletion, cell growth assay) PMID:37787768
- ate1: ate1delta (deletion, cell growth assay) PMID:37787768
- mnh1: mnh1delta (deletion, cell growth assay) PMID:37787768
- hot15: hot15delta (deletion, cell growth assay) PMID:37787768
- glm2: glm2delta (deletion, cell growth assay) PMID:37787768
- mpf2: mpf2delta (deletion, cell growth assay) PMID:37787768
- SPOM_SPAC922.06: SPAC922.06delta (deletion, cell growth assay) PMID:37787768
- ctf8: ctf8delta (deletion, cell growth assay) PMID:37787768
- set9: set9delta (deletion, cell growth assay) PMID:37787768
- emp46: emp43delta (deletion, cell growth assay) PMID:37787768
- bdf1: bdf1delta (deletion, cell growth assay) PMID:37787768
- gtr1: gtr1delta (deletion, cell growth assay) PMID:37787768
- rpp103: rpp103delta (deletion, cell growth assay) PMID:37787768
- pfl7: pfl7delta (deletion, cell growth assay) PMID:37787768
- pgl1: pgl1delta (deletion, cell growth assay) PMID:37787768
- mca1: mca1delta (deletion, cell growth assay) PMID:37787768
- aip1: aip1delta (deletion, cell growth assay) PMID:37787768
- tef103: tef103delta (deletion, cell growth assay) PMID:37787768
- vba2: vba2delta (deletion, cell growth assay) PMID:37787768
- SPOM_SPCC1235.17: SPCC1235.17delta (deletion, cell growth assay) PMID:37787768
- frp1: frp1delta (deletion, cell growth assay) PMID:37787768
- caf1: caf1delta (deletion, cell growth assay) PMID:37787768
- SPOM_SPAC23G3.05C: rax1delta (deletion, cell growth assay) PMID:37787768
- pqr1: pqr1delta (deletion, cell growth assay) PMID:37787768
- gsk3: gsk3delta (deletion, cell growth assay) PMID:37787768
- SPOM_SPAC23C4.04C: SPAC23C4.04cdelta (deletion, cell growth assay) PMID:37787768
- paf1: paf1delta (deletion, cell growth assay) PMID:37787768
- rpl2801: rpl2801delta (deletion, cell growth assay) PMID:37787768
- hta1: hta1delta (deletion, cell growth assay) PMID:37787768
- los1: los1delta (deletion, cell growth assay) PMID:37787768
- gpa2: gpa2delta (deletion, cell growth assay) PMID:37787768
- tac1: tac1delta (deletion, cell growth assay) PMID:37787768
- SPOM_SPCC1672.11C: SPCC1672.11cdelta (deletion, cell growth assay) PMID:37787768
- SPOM_SPCC777.02: SPCC777.02delta (deletion, cell growth assay) PMID:37787768
- fpb26: fbp26delta (deletion, cell growth assay) PMID:37787768
- dph6: dph6delta (deletion, cell growth assay) PMID:37787768
- mug153: mug153delta (deletion, cell growth assay) PMID:37787768
- SPOM_SPBC14C8.11C: SPBC14C8.11cdelta (deletion, cell growth assay) PMID:37787768
- SPOM_SPCC622.15C: SPCC622.15cdelta (deletion, cell growth assay) PMID:37787768
- thi9: thi9delta (deletion, cell growth assay) PMID:37787768
- fyv4: fyv4delta (deletion, cell growth assay) PMID:37787768
- gor2: gor2delta (deletion, cell growth assay) PMID:37787768
- dal52: dal52delta (deletion, cell growth assay) PMID:37787768
- sod1: sod1delta (deletion, cell growth assay) PMID:37787768
- pom152: pom152delta (deletion, cell growth assay) PMID:37787768
- tho3: tho3delta (deletion, cell growth assay) PMID:37787768
- sft1: sft1delta (deletion, cell growth assay) PMID:37787768
- ncs1: ncs1delta (deletion, cell growth assay) PMID:37787768
- svf1: svf1delta (deletion, cell growth assay) PMID:37787768
- ubc7 (ubiquitin-conjugating enzyme Ubc7): ubc7delta (deletion, cell growth assay) PMID:37787768
- tip1: tip1delta (deletion, cell growth assay) PMID:37787768
- stc1: stc1delta (deletion, cell growth assay) PMID:37787768
- thi5: thi5delta (deletion, cell growth assay) PMID:37787768
- rem1: rem1delta (deletion, cell growth assay) PMID:37787768
- SPOM_SPAC10F6.15: SPAC10F6.15delta (deletion, cell growth assay) PMID:37787768
- csc3: csc3delta (deletion, cell growth assay) PMID:37787768
- SPOM_SPBC8E4.04: SPBC8E4.04delta (deletion, cell growth assay) PMID:37787768
- SPOM_SPAC30D11.14C: SPAC30D11.14cdelta (deletion, cell growth assay) PMID:37787768
- cam2: cam2delta (deletion, cell growth assay) PMID:37787768
- SPOM_SPAC5D6.04: SPAC5D6.04delta (deletion, cell growth assay) PMID:37787768
- SPOM_SPAC25B8.11 (transcription factor): SPAC25B8.11delta (deletion, cell growth assay) PMID:37787768
- ubi5: ubi5delta (deletion, cell growth assay) PMID:37787768
- pfl9: pfl9delta (deletion, cell growth assay) PMID:37787768
- SPOM_SPAC25G10.01: SPAC25G10.01delta (deletion, cell growth assay) PMID:37787768
- meu43: meu43delta (deletion, cell growth assay) PMID:37787768
- ubi1: ubi1delta (deletion, cell growth assay) PMID:37787768
- arg7: arg7delta (deletion, cell growth assay) PMID:37787768
- SPOM_SPAC1071.13: SPAC1071.13delta (deletion, cell growth assay) PMID:37787768
- dus3 (tRNA dihydrouridine synthase Dus3): dus3delta (deletion, cell growth assay) PMID:37787768
- fma1: fma1delta (deletion, cell growth assay) PMID:37787768
- SPOM_SPAC4C5.03: SPAC4C5.03delta (deletion, cell growth assay) PMID:37787768
- hut1: hut1delta (deletion, cell growth assay) PMID:37787768
- wss1: wss1delta (deletion, cell growth assay) PMID:37787768
- nhm1: nhm1delta (deletion, cell growth assay) PMID:37787768
- vsb1: vsb1delta (deletion, cell growth assay) PMID:37787768
- iec3: iec3delta (deletion, cell growth assay) PMID:37787768
- npp1 (nucleotide pyrophosphatase): npp1delta (deletion, cell growth assay) PMID:37787768
- rho2: rho2delta (deletion, cell growth assay) PMID:37787768
- omh1: omh1delta (deletion, cell growth assay) PMID:37787768
- qcr6: qcr6delta (deletion, cell growth assay) PMID:37787768
- uba2: uba2delta (deletion, cell growth assay) PMID:37787768
- knd1: knd1delta (deletion, cell growth assay) PMID:37787768
- SPOM_SPBC19G7.18C: mrx17delta (deletion, cell growth assay) PMID:37787768
- phb2: phb2delta (deletion, cell growth assay) PMID:37787768
- mtl16: mtl16delta (deletion, cell growth assay) PMID:37787768
- SPOM_SPAP27G11.12: hid3delta (deletion, cell growth assay) PMID:37787768
- SPOM_SPBPB10D8.05C: ssu2delta (deletion, cell growth assay) PMID:37787768
- efm6: efm6delta (deletion, cell growth assay) PMID:37787768
- gdh1 (NADP-specific glutamate dehydrogenase Gdh1): gdh1delta (deletion, cell growth assay) PMID:37787768
- cox18: cox18delta (deletion, cell growth assay) PMID:37787768
- sib2: sib2delta (deletion, cell growth assay) PMID:37787768
- nht1: nht1delta (deletion, cell growth assay) PMID:37787768
- atp2: atp2delta (deletion, cell growth assay) PMID:37787768
- rpn1302: rpn1302delta (deletion, cell growth assay) PMID:37787768
- mug35: mug35delta (deletion, cell growth assay) PMID:37787768
- cox9: cox9delta (deletion, cell growth assay) PMID:37787768
- atg10: atg10delta (deletion, cell growth assay) PMID:37787768
- ski2: ski2delta (deletion, cell growth assay) PMID:37787768
- rps002: rps002delta (deletion, cell growth assay) PMID:37787768
- otu2: otu2delta (deletion, cell growth assay) PMID:37787768
- snx41: snx41delta (deletion, cell growth assay) PMID:37787768
- ect1: ect1delta (deletion, cell growth assay) PMID:37787768
- SPOM_SPAC630.07C (uncharacterized protein): SPAC630.07cdelta (deletion, cell growth assay) PMID:37787768
- SPOM_SPAC977.14C: SPAC977.14cdelta (deletion, cell growth assay) PMID:37787768
- edc3: edc3delta (deletion, cell growth assay) PMID:37787768
- SPOM_SPBC1711.09C: SPBC1711.09cdelta (deletion, cell growth assay) PMID:37787768
- SPOM_SPCC1840.07C: SPCC1840.07cdelta (deletion, cell growth assay) PMID:37787768
- mrl1: mrl1delta (deletion, cell growth assay) PMID:37787768
- SPOM_SPBC106.03: SPBC106.03delta (deletion, cell growth assay) PMID:37787768
- sdd3 (metallopeptidase): sdd3delta (deletion, cell growth assay) PMID:37787768
- sry1: sry1delta (deletion, cell growth assay) PMID:37787768
- gyp10: gyp10delta (deletion, cell growth assay) PMID:37787768
- trm10 (tRNA m(1)G methyltransferase Trm10): trm10delta (deletion, cell growth assay) PMID:37787768
- ubp9: ubp9delta (deletion, cell growth assay) PMID:37787768
- aim18: aim18delta (deletion, cell growth assay) PMID:37787768
- SPOM_SPAC17A2.10C: SPAC17A2.10cdelta (deletion, cell growth assay) PMID:37787768
- SPOM_SPCC63.06 (WD repeat-containing protein): wdr89delta (deletion, cell growth assay) PMID:37787768
- rps1701: rps1701delta (deletion, cell growth assay) PMID:37787768
- rpa34: rpa34delta (deletion, cell growth assay) PMID:37787768
- ilv5: ilv5delta (deletion, cell growth assay) PMID:37787768
- SPOM_SPAC922.05C: SPAC922.05cdelta (deletion, cell growth assay) PMID:37787768
- pdx1: pdx1delta (deletion, cell growth assay) PMID:37787768
- ssr3: ssr3delta (deletion, cell growth assay) PMID:37787768
- yme1: yme1delta (deletion, cell growth assay) PMID:37787768
- mfm3: mfm3delta (deletion, cell growth assay) PMID:37787768
- rrp16 (rRNA processing protein Rrp16): rrp16delta (deletion, cell growth assay) PMID:37787768
- SPOM_SPCC1322.09: SPCC1322.09delta (deletion, cell growth assay) PMID:37787768
- der1: der1delta (deletion, cell growth assay) PMID:37787768
- rad50: rad50delta (deletion, cell growth assay) PMID:37787768
- mok14: mok14delta (deletion, cell growth assay) PMID:37787768
- SPOM_SPAC1F8.08: SPAC1F8.08delta (deletion, cell growth assay) PMID:37787768
- pls1: pls1delta (deletion, cell growth assay) PMID:37787768
- SPOM_SPCC1919.04: SPCC1919.04delta (deletion, cell growth assay) PMID:37787768
- mug131 (protein Mug131): mug131delta (deletion, cell growth assay) PMID:37787768
- SPOM_SPAC1687.17C: SPAC1687.17cdelta (deletion, cell growth assay) PMID:37787768
- SPOM_SPCC613.02: SPCC613.02delta (deletion, cell growth assay) PMID:37787768
- cmk2: cmk2delta (deletion, cell growth assay) PMID:37787768
- cap1: cap1delta (deletion, cell growth assay) PMID:37787768
- clr3: clr3delta (deletion, cell growth assay) PMID:37787768
- cbs2: cbs2delta (deletion, cell growth assay) PMID:37787768
- upf3: upf3delta (deletion, cell growth assay) PMID:37787768
- spo9: spo9delta (deletion, cell growth assay) PMID:37787768
- pac2: pac2delta (deletion, cell growth assay) PMID:37787768
- meu34: meu34delta (deletion, cell growth assay) PMID:37787768
- hse1: hse1delta (deletion, cell growth assay) PMID:37787768
- agl1: agl1delta (deletion, cell growth assay) PMID:37787768
- pma2: pma2delta (deletion, cell growth assay) PMID:37787768
- mug105 (ubiquitin-fold modifier-specific protease): mug105delta (deletion, cell growth assay) PMID:37787768
- pet802: pet802delta (deletion, cell growth assay) PMID:37787768
- rtt106 (histone H3.3 H4 heterotetramer chaperone Rtt106): rtt106delta (deletion, cell growth assay) PMID:37787768
- SPOM_SPCC417.12: SPCC417.12delta (deletion, cell growth assay) PMID:37787768
- rpl1602: rpl1602delta (deletion, cell growth assay) PMID:37787768
- hsr1: hsr1delta (deletion, cell growth assay) PMID:37787768
- gcn3: gcn3delta (deletion, cell growth assay) PMID:37787768
- SPOM_SPAC6C3.03C: SPAC6C3.03cdelta (deletion, cell growth assay) PMID:37787768
- cox5: cox5delta (deletion, cell growth assay) PMID:37787768
- emi5: sdh5delta (deletion, cell growth assay) PMID:37787768
- isp6: isp6delta (deletion, cell growth assay) PMID:37787768
- rit1: rit1delta (deletion, cell growth assay) PMID:37787768
- ser2: ser2delta (deletion, cell growth assay) PMID:37787768
- mix17: mix17delta (deletion, cell growth assay) PMID:37787768
- aps1: aps1delta (deletion, cell growth assay) PMID:37787768
- nnr2: nnr2delta (deletion, cell growth assay) PMID:37787768
- aga1: aga1delta (deletion, cell growth assay) PMID:37787768
- iss9: iss9delta (deletion, cell growth assay) PMID:37787768
- SPOM_SPBPB7E8.02: SPBPB7E8.02delta (deletion, cell growth assay) PMID:37787768
- kin1: kin1delta (deletion, cell growth assay) PMID:37787768
- pmd1: pmd1+ (wild_type, Overexpression, cell growth assay) PMID:8104396; pmd1+ (wild_type, Overexpression, cell growth assay) PMID:8119981
- any2: any2delta (deletion, cell growth assay) PMID:37787768
- pep7 (FYVE tethering component Pep7): pep7delta (deletion, cell growth assay) PMID:37787768
- pdc201: pdc201delta (deletion, cell growth assay) PMID:37787768
- pdh1: pdh1delta (deletion, cell growth assay) PMID:37787768
- mam301: mam301delta (deletion, cell growth assay) PMID:37787768
- SPOM_SPAC26A3.11: SPAC26A3.11delta (deletion, cell growth assay) PMID:37787768
- arg1: arg1delta (deletion, cell growth assay) PMID:37787768
- atg43: atg43delta (deletion, cell growth assay) PMID:37787768
- SPOM_SPBC215.11C: SPBC215.11cdelta (deletion, cell growth assay) PMID:37787768
- pth2: pth2delta (deletion, cell growth assay) PMID:37787768
- mal3: mal3delta (deletion, cell growth assay) PMID:37787768
- snx3: snx3delta (deletion, cell growth assay) PMID:37787768
- pcf3: pcf3delta (deletion, cell growth assay) PMID:37787768
- SPOM_SPAC664.13: SPAC664.13delta (deletion, cell growth assay) PMID:37787768
- SPOM_SPAC17A2.11: SPAC17A2.11delta (deletion, cell growth assay) PMID:37787768
- tht2: tht2delta (deletion, cell growth assay) PMID:37787768
- clr2: clr2delta (deletion, cell growth assay) PMID:37787768
- cid12: cid12delta (deletion, cell growth assay) PMID:37787768
- elg1: elg1delta (deletion, cell growth assay) PMID:37787768
- rps502: rps502delta (deletion, cell growth assay) PMID:37787768
- SPOM_SPAC15A10.06: nhx1delta (deletion, cell growth assay) PMID:37787768
- mdh1: mdh1delta (deletion, cell growth assay) PMID:37787768
- snd1: snd1delta (deletion, cell growth assay) PMID:37787768
- plb1: plb1delta (deletion, cell growth assay) PMID:37787768
- oca3: oca3delta (deletion, cell growth assay) PMID:37787768
- nse6: nse6delta (deletion, cell growth assay) PMID:37787768
- rpt6: rpt6delta (deletion, cell growth assay) PMID:37787768
- SPOM_SPBC1711.15C: SPBC1711.15cdelta (deletion, cell growth assay) PMID:37787768
- tas3 (RITS complex subunit 3): tas3delta (deletion, cell growth assay) PMID:37787768
- SPOM_SPBC16H5.12C: SPBC16H5.12cdelta (deletion, cell growth assay) PMID:37787768
- SPOM_SPBP4H10.16C: SPBP4H10.16cdelta (deletion, cell growth assay) PMID:37787768
- bcp1 (thioredoxin peroxidase): bcp1delta (deletion, cell growth assay) PMID:37787768
- mug72: mug72delta (deletion, cell growth assay) PMID:37787768
- pdp1: pdp1delta (deletion, cell growth assay) PMID:37787768
- sif2: sif2delta (deletion, cell growth assay) PMID:37787768
- pfd6 (prefoldin subunit 6): pfd6delta (deletion, cell growth assay) PMID:37787768
- dgc1: dgc1delta (deletion, cell growth assay) PMID:37787768
- csx1: csx1delta (deletion, cell growth assay) PMID:37787768
- SPOM_SPBC18A7.02C: SPBC18A7.02cdelta (deletion, cell growth assay) PMID:37787768
- pat10: pat10delta (deletion, cell growth assay) PMID:37787768
- rga2: rga2delta (deletion, cell growth assay) PMID:37787768
- pfd2: pfd2delta (deletion, cell growth assay) PMID:37787768
- snr1: snr1delta (deletion, cell growth assay) PMID:37787768
- iec5: iec5delta (deletion, cell growth assay) PMID:37787768
- vac8 (protein Vac8): vac8delta (deletion, cell growth assay) PMID:37787768
- SPOM_SPAC12B10.01C (ubiquitin-protein ligase E3): hul6delta (deletion, cell growth assay) PMID:37787768
- mxr2: mxr2delta (deletion, cell growth assay) PMID:37787768
- fmp40: sel0delta (deletion, cell growth assay) PMID:37787768
- hip1: hip1delta (deletion, cell growth assay) PMID:37787768
- hnt1: hnt1delta (deletion, cell growth assay) PMID:37787768
- ftm4: ftm4delta (deletion, cell growth assay) PMID:37787768
- tsc2 (Rheb GAP, tuberin Tsc2): tsc2delta (deletion, cell growth assay) PMID:37787768
- SPOM_SPAC2G11.09 (Ca(2+) transporter): SPAC2G11.09delta (deletion, cell growth assay) PMID:37787768
- SPOM_SPCC126.12 (NGG1 interacting factor 3 family protein): SPCC126.12delta (deletion, cell growth assay) PMID:37787768
- tlc4: tlc4delta (deletion, cell growth assay) PMID:37787768
- SPOM_SPAC4G9.19: SPAC4G9.19delta (deletion, cell growth assay) PMID:37787768
- cir2: cir2delta (deletion, cell growth assay) PMID:37787768
- ubp16: ubp16delta (deletion, cell growth assay) PMID:37787768
- ctf1: ctf1delta (deletion, cell growth assay) PMID:37787768
- met6: met6delta (deletion, cell growth assay) PMID:37787768
- pet801: pet801delta (deletion, cell growth assay) PMID:37787768
- SPOM_SPBC16C6.01C: SPBC16C6.01cdelta (deletion, cell growth assay) PMID:37787768
- pwi1: pwi1delta (deletion, cell growth assay) PMID:37787768
- srm1: srm1delta (deletion, cell growth assay) PMID:37787768
- cyt1: cyt1delta (deletion, cell growth assay) PMID:37787768
- SPOM_SPBC2A9.03: SPBC2A9.03delta (deletion, cell growth assay) PMID:37787768
- ivn1: ivn1delta (deletion, cell growth assay) PMID:37787768
- atg14 (protein Atg14): atg14delta (deletion, cell growth assay) PMID:37787768
- SPOM_SPBC12C2.04: SPBC12C2.04delta (deletion, cell growth assay) PMID:37787768
- sif3: sif3delta (deletion, cell growth assay) PMID:37787768
- ogm4: ogm4delta (deletion, cell growth assay) PMID:37787768
- pmc1: pmc1delta (deletion, cell growth assay) PMID:37787768
- spo5: spo5delta (deletion, cell growth assay) PMID:37787768
- puf6: puf6delta (deletion, cell growth assay) PMID:37787768
- sre2: sre2delta (deletion, cell growth assay) PMID:37787768
- rid1: rid1delta (deletion, cell growth assay) PMID:37787768
- slt1: slt1delta (deletion, cell growth assay) PMID:37787768
- css1: css1delta (deletion, cell growth assay) PMID:37787768
- car2: car2delta (deletion, cell growth assay) PMID:37787768
- tvp15: tvp15delta (deletion, cell growth assay) PMID:37787768
- SPOM_SPCC965.10: SPCC965.10delta (deletion, cell growth assay) PMID:37787768
- pit1: pit1delta (deletion, cell growth assay) PMID:37787768
- SPOM_SPBC4.06: SPBC4.06delta (deletion, cell growth assay) PMID:37787768
- reb1: reb1delta (deletion, cell growth assay) PMID:37787768
- rbd2: rbd2delta (deletion, cell growth assay) PMID:37787768
- eap1: eap1delta (deletion, cell growth assay) PMID:37787768
- rbd1: rbd1delta (deletion, cell growth assay) PMID:37787768
- mug117: mug117delta (deletion, cell growth assay) PMID:37787768
- pth4: pth4delta (deletion, cell growth assay) PMID:37787768
- pck2 (protein kinase C Pck2): pck2delta (deletion, cell growth assay) PMID:37787768
- spa2: spa2delta (deletion, cell growth assay) PMID:37787768
- SPOM_SPAC1002.20: SPAC1002.20delta (deletion, cell growth assay) PMID:37787768
- nab2: nab2delta (deletion, cell growth assay) PMID:37787768
- fra3: fra3delta (deletion, cell growth assay) PMID:37787768
- rpl702: rpl702delta (deletion, cell growth assay) PMID:37787768
- ies6: ies6delta (deletion, cell growth assay) PMID:37787768
- isn1: isn1delta (deletion, cell growth assay) PMID:37787768
- chp2: chp2delta (deletion, cell growth assay) PMID:37787768
- fml1: fml1delta (deletion, cell growth assay) PMID:37787768
- ham1: ham1delta (deletion, cell growth assay) PMID:37787768
- pvg1: pvg1delta (deletion, cell growth assay) PMID:37787768
- puf5 (pumilio family RNA-binding protein Puf5): puf5delta (deletion, cell growth assay) PMID:37787768
- dsc3: dsc3delta (deletion, cell growth assay) PMID:37787768
- SPOM_SPAC212.08C: SPAC212.08cdelta (deletion, cell growth assay) PMID:37787768
- snf30: snf30delta (deletion, cell growth assay) PMID:37787768
- chl1: chl1delta (deletion, cell growth assay) PMID:37787768
- nrd1: nrd1delta (deletion, cell growth assay) PMID:37787768
- rec25: rec25delta (deletion, cell growth assay) PMID:37787768
- asr1: asr1delta (deletion, cell growth assay) PMID:37787768

Identifier: FYPO:0000764
Synonyms: resistance to cycloheximide during vegetative growth; resistant to cycloheximide
Parent terms: is a increased resistance to chemical during vegetative growth
